Organism: Bos taurus
Source: Gene Ontology annotations
Aspect: biological process
Evidence codes: IBA biological aspect of ancestor; IEA electronic annotation; ISS sequence or structural similarity

Genes annotated directly (1):
- LSM14A: involved in, ISS; IBA

Genes annotated directly: involved in, IEA (4):
AGO2, TNRC6A, RC3H1, DYNC1H1

Genes annotated directly: involved in, IBA (4):
- LSM4 (LSM4 homolog, U6 small nuclear RNA and mRNA degradation associated)
- PATL1 (PAT1 homolog 1, processing body mRNA decay factor)
- DDX6 (DEAD-box helicase 6)
- EDC3 (enhancer of mRNA decapping 3)

GO term: P-body assembly
The aggregation, arrangement and bonding together of proteins and RNA molecules to form a cytoplasmic mRNA processing body.
Identifier: GO:0033962
Synonyms: cytoplasmic mRNA processing body assembly; P body assembly
Parent terms: is a membraneless organelle assembly
